Relations of Homo sapiens VWC2 in curated interaction databases, through Pathway Commons

VWC2 interacts with ABHD15 (IntAct/BioGRID) [PMID 32296183]; ADAMTSL4 (IntAct/BioGRID) [PMID 32296183]; ATPAF2 (IntAct/BioGRID) [PMID 32296183]; CAMLG (IntAct/BioGRID) [PMID 32296183]; CATSPER1 (IntAct/BioGRID) [PMID 32296183]; CNNM3 (IntAct/BioGRID) [PMID 32296183]; CRY2 (IntAct/BioGRID) [PMID 32296183]; CYSRT1 (IntAct/BioGRID) [PMID 32296183]; ENKD1 (IntAct/BioGRID) [PMID 32296183]; FAM90A1 (IntAct/BioGRID) [PMID 32296183]; FBXW5 (IntAct/BioGRID) [PMID 32296183]; FUCA2 (IntAct/BioGRID) [PMID 32296183]; GET3 (IntAct/BioGRID) [PMID 32296183]; GNE (IntAct/BioGRID) [PMID 32296183]; HAPLN2 (IntAct/BioGRID) [PMID 32296183]; HLA-DQA1 (BioGRID) [PMID 33961781]; HOXA1 (IntAct/BioGRID) [PMID 32296183]; HPCA (IntAct/BioGRID) [PMID 32296183]; HPCAL1 (IntAct/BioGRID) [PMID 32296183]; KANK2 (IntAct/BioGRID) [PMID 32296183]; KPRP (IntAct/BioGRID) [PMID 32296183]; KRTAP10-8 (IntAct/BioGRID) [PMID 32296183]; KRTAP13-2 (IntAct/BioGRID) [PMID 32296183]; KRTAP13-3 (IntAct/BioGRID) [PMID 32296183]; KRTAP2-3 (BioGRID) [PMID 32296183].
VWC2 interacts with KRTAP2-4 (IntAct/BioGRID) [PMID 32296183]; KRTAP5-9 (IntAct/BioGRID) [PMID 32296183]; LCE1A (IntAct/BioGRID) [PMID 32296183]; LCE1C (IntAct/BioGRID) [PMID 32296183]; LCE1F (IntAct/BioGRID) [PMID 32296183]; LCE2C (IntAct/BioGRID) [PMID 32296183]; LCE2D (IntAct/BioGRID) [PMID 32296183]; LCE3A (IntAct/BioGRID) [PMID 32296183]; LCE3D (IntAct/BioGRID) [PMID 32296183]; LCE3E (IntAct/BioGRID) [PMID 32296183]; LCE4A (IntAct/BioGRID) [PMID 32296183]; NTM (IntAct/BioGRID) [PMID 32296183]; OTX1 (IntAct/BioGRID) [PMID 32296183]; PFKFB1 (IntAct/BioGRID) [PMID 32296183]; POU4F2 (IntAct/BioGRID) [PMID 32296183]; PRPF31 (IntAct/BioGRID) [PMID 32296183]; RNF123 (BioGRID) [PMID 29676528]; SCNM1 (IntAct/BioGRID) [PMID 32296183]; SGTB (IntAct/BioGRID) [PMID 32296183]; SHFL (IntAct/BioGRID) [PMID 32296183]; SPRY1 (IntAct/BioGRID) [PMID 32296183]; TRAPPC14 (IntAct/BioGRID) [PMID 32296183]; TYW3 (BioGRID) [PMID 33961781]; UBQLN1 (IntAct/BioGRID) [PMID 32296183]; UBQLN2 (IntAct/BioGRID) [PMID 32296183].
VWC2 interacts with VASN (IntAct/BioGRID) [PMID 32296183]; YY1 (IntAct/BioGRID) [PMID 32296183]; ZNF319 (IntAct/BioGRID) [PMID 32296183]; ZNF417 (IntAct/BioGRID) [PMID 32296183]; ZNF490 (IntAct/BioGRID) [PMID 32296183]; ZNF497 (IntAct/BioGRID) [PMID 32296183]; ZNF587 (IntAct/BioGRID) [PMID 32296183]; ZNF696 (IntAct/BioGRID) [PMID 32296183, 33961781]; ZNF774 (IntAct/BioGRID) [PMID 32296183]; ZNF837 (IntAct/BioGRID) [PMID 32296183].